Organism: Homo sapiens
Source: miEAA, GO Annotations indirect mature

microRNAs (84):
hsa-miR-1-5p hsa-miR-100-5p hsa-miR-103a-3p hsa-miR-106b-5p hsa-miR-107 hsa-miR-10b-3p hsa-miR-1267 hsa-miR-1323 hsa-miR-134-3p hsa-miR-183-5p hsa-miR-1913 hsa-miR-192-5p hsa-miR-193b-3p hsa-miR-2053 hsa-miR-20a-5p hsa-miR-210-3p hsa-miR-210-5p hsa-miR-214-3p hsa-miR-215-5p hsa-miR-22-3p hsa-miR-24-3p hsa-miR-25-3p hsa-miR-29a-3p hsa-miR-29b-2-5p hsa-miR-29b-3p
hsa-miR-29c-3p hsa-miR-300 hsa-miR-302a-5p hsa-miR-3121-5p hsa-miR-32-5p hsa-miR-324-3p hsa-miR-335-3p hsa-miR-335-5p hsa-miR-342-3p hsa-miR-3619-5p hsa-miR-3621 hsa-miR-363-3p hsa-miR-3658 hsa-miR-367-3p hsa-miR-379-3p hsa-miR-381-3p hsa-miR-4325 hsa-miR-4330 hsa-miR-4503 hsa-miR-4504 hsa-miR-4714-3p hsa-miR-4725-5p hsa-miR-4734 hsa-miR-4749-3p hsa-miR-5007-3p
hsa-miR-509-3p hsa-miR-542-3p hsa-miR-548a-3p hsa-miR-548ar-3p hsa-miR-548av-3p hsa-miR-548az-3p hsa-miR-548e-3p hsa-miR-548f-3p hsa-miR-548o-3p hsa-miR-624-3p hsa-miR-627-5p hsa-miR-642a-3p hsa-miR-642b-3p hsa-miR-649 hsa-miR-6510-5p hsa-miR-6516-3p hsa-miR-6730-3p hsa-miR-6748-5p hsa-miR-6759-5p hsa-miR-6768-5p hsa-miR-6792-5p hsa-miR-6793-5p hsa-miR-6823-5p hsa-miR-761 hsa-miR-767-5p
hsa-miR-7703 hsa-miR-8068 hsa-miR-8073 hsa-miR-8081 hsa-miR-888-3p hsa-miR-92a-3p hsa-miR-92b-3p hsa-miR-937-5p hsa-miR-9500

microRNA set: negative regulation of protein exit from endoplasmic reticulum (GO:0070862)
